Organism: Homo sapiens
Source: Harmonizome dataset GeneRIF Biological Term Annotations
Set type: biological term
Association: gene-biological term associations from literature-supported statements describing functions of genes
Measurement: association by literature curation

Genes (9):
- IL17A (interleukin 17A)
- CHD7 (chromodomain helicase DNA binding protein 7)
- TNNT2 (troponin T2, cardiac type)
- GDF15 (growth differentiation factor 15)
- ADIPOQ (adiponectin, C1Q and collagen domain containing)
- TNF (tumor necrosis factor)
- PAPPA (pappalysin 1)
- AFP (alpha fetoprotein)
- IL6 (interleukin 6)

Set: percentile
